LHX8 (LIM homeobox 8)
Homo sapiens, ChEA3 tissue library, osteoblast

Content: genes co-expressed with the factor in samples of this tissue

Co-expressed genes (300):
SLC18A3, RNASEH1P2, MMP23B, RNASEH1P1, FBP2, PKP2, PCDHA7, DCHS2, C1orf87, SPINK5, TM6SF1, DDX11L16, CHAT, PGBD4P8, ZFP42, TMEM63C, CLSTN2, CTD-2544L4.1, SHC2, SH2D3C, ESX1, CALCR, PCDHAC1, BMS1P13, SLC30A8,
GPR63, COL4A5, SLC6A10P, GYG1P2, AC133551.1, LCN9, AC136616.1, RPL23AP73, TP53TG3F, CACNA1B, CH507-254M2.5, TBX1, ATP2B3, OR7E1P, FTLP17, BMS1P8, MMRN1, COL4A6, RP3-497J21.1, TP53TG3B, IMMP1LP3, PCDHA11, YRDCP1, F2RL2, TACSTD2,
SUCNR1, FP325317.1, PCDHB2, RP11-17M15.2, PPP1R3A, PKIB, DMD, RP11-578F21.10, DYSF, F2R, ACHE, RP11-740C1.2, SYT8, FCGBP, BRSK2, CCL3P1, AL031664.1, B4GALNT4, HACD2, COL18A1, DOC2GP, GP1BB, MIOX, SPARCL1, PCDHA8,
CTD-2015B23.2, BMS1P10, SOWAHB, STK10, OR13D3P, ZFP57, H2BC27P, CALY, OC90, TP53TG3, C2CD4C, RP11-588L15.1, RP11-288C17.1, TLL1, HMGB1P4, EDN2, CLUHP4, GLP2R, VN2R10P, CBY2, RP11-326C3.4, ABCB1, PAPPA, DDX11L5, FBN2,
TGFBR3L, SETP3, RP1-139D8.6, ALOX5AP, PCDHA12, CSPG4P13, LRIT2, RP11-63E16.1, KCNH8, CACNA1H, RGPD2, BFSP1, CA15P1, SYT16, TRIML2, ZNF467, IGFBP7, ADA2, ITIH3, PCDHA14, AP000304.12, CSPG4, GOLGA8S, LCN12, KCNK3,
RP11-14I2.2, TGFB2, EPHX3, LAMP3, KLHL30, HMGN1P37, AFAP1L2, RGPD1, HES4, GOLGA8K, TP53TG3C, RASSF4, INPP5F, OBSCN-AS1, MRPL57P8, RP11-550F7.1, AMN, YPEL2, RPL9P25, RP11-460E7.8, RAB11FIP1, RP11-445P17.6, ADGRG4, MPP7, IL31RA,
FBLL1, DNM1P34, AC255361.1, BNIP3P4, CICP3, ST6GAL2, MIR1915HG, FILIP1L, HAUS1P1, STYXL2, PCDHA2, RP11-640M9.4, AC072052.7, CTAGE10P, OR2A14, TFEB, LGI3, EXOC3L2, GNA14, PVALEF, MYADML2, DUSP22, HNRNPKP3, DDX11L9, PPIAP13,
DLX1, KRTAP5-1, ST7, RP5-1158E12.2, PNMT, RASGRP2, RP11-460N11.2, S100A7, TMEM151A, TRIML1, PNCK, AC007237.2, AP000343.1, CELSR3, TRIM67, RP11-452K12.6, RP11-114H24.4, CDX1, CTC-505O3.1, SPON2, RP11-72I8.2, NPIPA3, CLDN6, SINHCAFP1, RP11-24C14.1,
TMEM125, AC087650.1, RP11-89K11.1, BMS1P9, ISYNA1, HTR2B, CADM2, RP11-644F5.12, PRKCE, KRT8, SERPINA3, RP11-259P6.3, PGGHG, MOV10L1, CCR9, RP11-691N7.6, HIF3A, MAGEL2, RP11-1166P10.7, C11orf71, SFMBT2, COL9A2, MFRP, MAMDC2, NKX6-2,
ANXA3, AMY1B, FBLIM1, RP11-462H3.2, RPL24P8, RP11-395L14.13, DCAF8L2, RAP1BP3, STAG3L1, TLR9, SPSB1, IGDCC4, MDFI, SFRP2, PCDHA10, C19orf18, FO538757.2, OR51E1, ZNF579, AP000619.5, SLC13A1, CLDN1, NLRP2, GLT8D2, NDST3,
GLRA4, PRDM11, SFTPC, RP11-94D20.1, REEP6, CABLES1, RPL29P33, RBM48, TTYH3, RP11-114H24.2, WNT6, RP11-182J1.14, ZDHHC11, RP5-874C20.8, AL450992.6, NPM1P12, SLC17A1, TFAP2B, THA1P, RP11-861L17.2, DNM3, AMIGO2, PLXDC1, PCDHA5, APOOP5,
KLHL38, RPL21P5, GOLGA6L17P, RP11-420H19.3, TOP1P1, IGSF1, MTATP6P27, PPP1R12BP1, SPEG, C19orf73, CDC42EP5, LRRC47, LRATD2, RPL31P50, COL4A2, CROCCP1, NKD1, KLHL4, RP11-147B8.1, PRSS44P, SLC5A2, SEC14L1, MIA, SPEM2, LRRC24
